Organism: Homo sapiens
Source: Harmonizome dataset PhosphoSitePlus Substrates of Kinases
Set type: kinase
Association: substrate-kinase associations from low-throughput or high-throughput phosphoproteomics data
Measurement: association by data aggregation

Genes (3):
DLGAP1 PRKAA1 STMN1

Gene list: CAMK2B
calcium/calmodulin-dependent protein kinase II beta. The product of this gene belongs to the serine/threonine protein kinase family and to the Ca(2+)/calmodulin-dependent protein kinase subfamily. Calcium signaling is crucial for several aspects of plasticity at glutamatergic synapses. In mammalian cells, the enzyme is composed of four different chains: alpha, beta, gamma, and delta. The product of this gene is a beta chain. It is possible that distinct isoforms of this chain have different cellular localizations and interact differently with calmodulin. Alternative splicing results in multiple transcript variants. [provided by RefSeq, May 2014] (NCBI Entrez Gene Database, 816)
Link: http://www.ncbi.nlm.nih.gov/gene/816
